folic acid-containing compound metabolic process (GO:0006760)
Mus musculus, miEAA, GO Annotations indirect mature

microRNAs (4):
mmu-miR-410-3p, mmu-miR-344e-3p, mmu-miR-344d-3p, mmu-miR-511-3p
